glycerol-3-phosphate metabolic process (GO:0006072)
Drosophila melanogaster, FlyEnrichr library GO Biological Process GeneRIF Predicted zscore

Set type: genes predicted for the term from their co-expression with genes already linked to it

Genes (112):
- up (upheld)
- SecCl (Secretory chloride channel)
- Pdxk (Pyridoxal kinase)
- sesB (stress-sensitive B)
- Lsd-1 (Lipid storage droplet-1)
- Mpc1 (Mitochondrial pyruvate carrier)
- fln (flightin)
- Spn42Dd (Serpin 42Dd)
- Tps1 (Trehalose-6-phosphate synthase 1)
- HDAC6 (Histone deacetylase 6)
- Adh (Alcohol dehydrogenase)
- Indy (I'm not dead yet)
- Men (Malic enzyme)
- Acsl (Acyl-CoA synthetase long-chain)
- wat (waterproof)
- pyd3 (pyd3)
- fon (fondue)
- Apoltp (Apolipoprotein lipid transfer particle)
- Irk2 (Inwardly rectifying potassium channel 2)
- mlt (mulet)
- mino (minotaur)
- Alas (Aminolevulinate synthase)
- Fmo-2 (Flavin-containing monooxygenase 2)
- Marf (Mitochondrial assembly regulatory factor)
- Dif (Dorsal-related immunity factor)
- Gpdh1 (Glycerol-3-phosphate dehydrogenase 1)
- Zasp66 (Z band alternatively spliced PDZ-motif protein 66)
- SPE (Spatzle-Processing Enzyme)
- Zasp52 (Z band alternatively spliced PDZ-motif protein 52)
- Actn (alpha actinin)
- Strn-Mlck (Stretchin-Mlck)
- eas (easily shocked)
- modSP (modular serine protease)
- Nep4 (Neprilysin 4)
- mxt (mextli)
- Iris (iris)
- CLIP-190 (Cytoplasmic linker protein 190)
- foxo (forkhead box, sub-group O)
- Pink1 (PTEN-induced putative kinase 1)
- ACC (Acetyl-CoA carboxylase)
- Npl4 (Nuclear protein localization 4)
- Est-6 (Esterase 6)
- Vha55 (Vacuolar H[+]-ATPase 55kD subunit)
- CG6178 (uncharacterized protein)
- PGRP-LC (Peptidoglycan recognition protein LC)
- Acer (Angiotensin-converting enzyme-related)
- Gk1 (Glycerol kinase 1)
- Mfe2 (peroxisomal Multifunctional enzyme type 2)
- nec (necrotic)
- Mlp84B (Muscle LIM protein at 84B)
- Nha1 (Na[+]/H[+] hydrogen antiporter 1)
- Idgf4 (Imaginal disc growth factor 4)
- Scsalpha1 (Succinyl-coenzyme A synthetase alpha subunit 1)
- Oda (Ornithine decarboxylase antizyme)
- sals (sarcomere length short)
- Cyt-b5 (Cytochrome b5)
- Mtpbeta (Mitochondrial trifunctional protein beta subunit)
- DNaseII (Deoxyribonuclease II)
- fbl (fumble)
- Eno (Enolase)
- Fhos (Formin homology 2 domain containing)
- tsl (torso-like)
- Sap-r (Saposin-related)
- tn (thin)
- LpR1 (Lipophorin receptor 1)
- Efr (ER GDP-fucose transporter)
- D2hgdh (D-2-hydroxyglutaric acid dehydrogenase)
- daw (dawdle)
- Nha2 (Na[+]/H[+] hydrogen antiporter 2)
- smp-30 (Senescence marker protein-30)
- Lpin (Lipin)
- speck (speck)
- AkhR (Adipokinetic hormone receptor)
- Gnmt (Glycine N-methyltransferase)
- anchor (anchor)
- Esyt2 (Extended synaptotagmin-like protein 2)
- betaTub97EF (beta-Tubulin at 97EF)
- SERCA (Sarco/endoplasmic reticulum Ca(2+)-ATPase)
- CrzR (Corazonin receptor)
- Mhc (Myosin heavy chain)
- mAcon1 (Mitochondrial aconitase 1)
- RFeSP (Rieske iron-sulfur protein)
- whd (withered)
- gzl (godzilla E3 ubiquitin protein ligase)
- SdhB (Succinate dehydrogenase, subunit B (iron-sulfur))
- if (inflated)
- Hnf4 (Hepatocyte nuclear factor 4)
- Rim2 (Replication in mitochondria 2)
- Desat1 (Desaturase 1)
- wdp (windpipe)
- bgm (bubblegum)
- IscU (Iron-sulfur cluster assembly enzyme)
- v (vermilion)
- Gpo1 (Glycerophosphate oxidase 1)
- cry (cryptochrome)
- svp (seven up)
- Sesn (Sestrin)
- glob1 (globin 1)
- Tg (Transglutaminase)
- Thor (thor)
- Idh (Isocitrate dehydrogenase)
- SCOT (Succinyl-CoA:3-ketoacid CoA transferase)
- Aldh (Aldehyde dehydrogenase)
- Idgf2 (Imaginal disc growth factor 2)
- Gba1b (Glucocerebrosidase 1b)
- Treh (Trehalase)
- wupA (wings up A)
- Sod1 (Superoxide dismutase 1)
- pug (pugilist)
- Amph (Amphiphysin)
- Lip4 (Lipase 4)
- t (tan)
